# mRNA cytidine N-acetyltransferase activity

Organism: Schizosaccharomyces pombe
Source: Gene Ontology annotations
Aspect: molecular function
Evidence codes: IBA biological aspect of ancestor

Catalysis of the reaction: a cytidine in mRNA + acetyl-CoA + ATP + H2O = ADP + an N(4)-acetylcytidine in mRNA + CoA + H+ + phosphate.

Genes annotated directly (1):
- nat10 (rRNA/tRNA cytidine N-acetyltransferase): enables, IBA

Identifier: GO:0106162
Parent terms: is a N-acetyltransferase activity; is a catalytic activity, acting on a nucleic acid
